Crotalus helleri: curated Gene Ontology annotations
Source: UniProt-GOA
Evidence codes: EXP inferred from experiment; ISS sequence or structural similarity

extracellular region (cellular component, GO:0005576)
- P01477 (Myotoxin): located in, EXP PMID:694946

venom-mediated inhibition of voltage-gated potassium channel activity (biological process, GO:0044562)
- P01477: involved in, ISS in interaction with taxon 40674 PMID:22498659
